Gene list: abnormality of muscle physiology
Species: Homo sapiens
Database: Harmonizome dataset GWASdb SNP-Phenotype Associations
Description: A functional abnormality of a skeletal muscle. (Human Phenotype Ontology, HP_0011804)
Link: http://jjwanglab.org/gwasdb/gwasdb2/gwasdb2/go_trait/HP:0011804
Set type: phenotype
Association: gene-phenotype associations by manual GWAS curation
Measurement: genetic association by data aggregation from genome-wide association and other genetic association studies

Genes (91):
TCF19, MSH5, C2, CFB, WHR1, TSBP1, MUCL3, BTNL2, VARS2, C6orf15, HLA-DQA1, GPANK1, PRRC2A, ABCF1, HCG18, NOTCH4, MUC22, TRIM31, MUC21, RNF39, POU5F1, POLR1H, PSORS1C1, HCG9, PSORS1C3,
MICB, GPSM3, TNIP1, LOC100506023, IKZF3, TRAF3, DTNBP1, SGCZ, GSDMB, TNPO3, RORA, SHISAL2A, ZPBP2, SEC22A, NTF3, KALRN, LRRK2, PLEKHG5, MEGF11, ZNF667, RASSF2, PLCL1, CORO1C, NUF2, MTSS1,
NKAIN3, MAMLD1, IVD, ROR1, ANK1, PTPN22, RRN3, RSBN1, BARX2, ADCY5, STARD3, CSN1S2BP, SLIT3, EDA, SLC39A11, SH3GLB2, CNTN5, CAMKMT, IDO2, PSTPIP1, NPAS3, GNA14, PHTF1, TOX, KIAA1549,
STAT4, NFATC1, KCNAB1, TBX5, NKX2-3, PDE4D, ANKRD55, RAPGEF4, SCAMP5, CTNNA3, PATJ, BCL2L15, VAC14, FGD5, CD226, TCAP
